Phenotype: inviable swollen elongated mononucleate vegetative cell with normally localized septum
Species: Schizosaccharomyces pombe
Database: PomBase single-locus phenotype annotations
Description: A cell phenotype in which a cell contains a single septum, has one nucleus, is elongated, and is inviable. The septum is in an abnormal location, and the nucleus is located in one compartment of the septated cell. The cell compartment containing the nucleus is swollen (i.e. has a larger diameter and volume than the other compartment).
Identifier: FYPO:0002252
Synonyms: inviable elongated mononucleate vegetative cell with normally localized septum with increased cell volume; inviable swollen elongated mononucleate vegetative cell with normally localised septum; inviable swollen elongated mononucleate vegetative cell with normally positioned septum; lethal; swollen elongated mononucleate vegetative cell with normally localized septum; long swollen mononucleate cell with normally localized septum; swollen elongated mononucleate cell with normally localized septum near new end during vegetative growth
Parent terms: is a inviable elongated mononucleate monoseptate vegetative cell; is a inviable swollen mononucleate monoseptate vegetative cell; is a normal septum location; is a inviable swollen elongated septated vegetative cell

Genes whose perturbation gives this phenotype (1):
- nuc2 (anaphase-promoting complex TPR lobe subcomplex subunit Apc3): nuc2-663 (amino_acid_mutation, Not assayed or wild type, microscopy) PMID:3283148
